Organism: Homo sapiens
Source: miEAA, miRWalk GO mature

microRNAs (18):
hsa-let-7e-5p hsa-miR-1229-3p hsa-miR-1296-5p hsa-miR-145-5p hsa-miR-146a-5p hsa-miR-148b-3p hsa-miR-17-5p hsa-miR-193b-3p hsa-miR-26b-5p hsa-miR-320b hsa-miR-335-5p hsa-miR-373-3p hsa-miR-425-3p hsa-miR-484 hsa-miR-584-5p hsa-miR-7-5p hsa-miR-92a-3p hsa-miR-941

microRNA set: GO0017049 gtp rho binding
